PD006239
Homo sapiens, Probes & Drugs

Targets (4):
- CCNA2 (cyclin A2): biochemical pActivity 7.16
- CDK2 (cyclin dependent kinase 2): biochemical pActivity 7.16
- CDK4 (cyclin dependent kinase 4): biochemical pActivity 6.5
- PLK1 (polo like kinase 1): biochemical pActivity 5.0
